# Vesicoureteral Reflux 8

Organism: Rattus norvegicus
Source: Rat Genome Database disease ontology annotations
Evidence codes: ISO sequence orthology

Genes annotated directly (1):
- Tnxb (tenascin XB): ISO from OMIM; ISO from ClinVar PMID:11642233

Identifier: DOID:9003723
Synonyms: VUR8
Parent terms: is a vesicoureteral reflux
